Organism: Homo sapiens
Source: miEAA, NPInter mature

microRNAs (3):
hsa-miR-143-3p, hsa-miR-4770, hsa-miR-6088

microRNA set: WDR25
